# structural constituent of proteasome

Organism: Bos taurus
Source: Gene Ontology annotations
Aspect: molecular function
Evidence codes: IEA electronic annotation

The action of a molecule that contributes to the structural integrity of the proteasome.

Genes annotated directly: enables, IEA (6):
PSMA1, PSMB1, PSMA6, PSMA5, PSMB2, PSMB4

Identifier: GO:0140756
Parent terms: is a structural molecule activity
